Gene set: netherton syndrome
Species: Homo sapiens
Database: Harmonizome dataset DISEASES Text-mining Gene-Disease Association Evidence Scores
Description: OMIM mapping confirmed by DO. [SN]. (Human Disease Ontology, DOID_0050474)
Set type: disease
Association: gene-disease associations from automated text-mining of biomedical literature
Measurement: association by text-mining

Genes (48):
SPINK5, KLK5, DSG1, KLK7, SPINK9, CDSN, DSC1, KLK6, ST14, FURIN, FLG, TSLP, CTRL, KLK14, TGM1, IVL, F2RL1, KLK1, KRT10, ELANE, CLEC2A, TGM3, GJB4, CCL17, LAP3,
PRSS8, LGMN, CCL22, KRT7, DCD, CTSG, KLK11, SLC26A2, GJB3, SERPINB2, DSC3, KRT14, BTD, IL33, DEFB4A, MS4A2, LORICRIN, CARD17P, DSG3, SPINK1, CTSL, TGM2, CTSC
